Organism: Mus musculus
Source: RegNetwork

Targets (1047):
Scart2, AI118078, Sgcb, Sohlh1, Galnt3, Aldh1l2, Gfpt1, Sfrp1, Ptgr3, Ccng1, Pdzk1ip1, Cdk14, Rbpms2, Rab11fip2, Gys1, Csrnp1, Lamc2, Sertad2, Heg1, Rnf111, Evi5, Tia1, Tgfbr3, Ppp4c, Qki,
Abcg5, Sec61a1, Stk40, Stx5a, Lhx4, Ndufs4, Efnb2, Ccnj, Pkia, Cth, Kmt2c, Brat1, Scaf11, Baz2b, Septin11, Inpp5j, Edem3, Brpf3, Fasn, Flrt3, Wsb1, Lox, Fzd4, Syt3, Sox11,
Zkscan1, Rasa2, Cbx5, Srsf1, Radx, Man1a, Rad54l2, Fam91a1, Bptf, Vps26b, Arid2, Mtmr4, Zbtb39, Kcnc2, Asb1, Mstn, Cd320, Liph, Rsbn1l, Plxnd1, Tfap2b, Dcp1a, Nfat5, Gng12, Zfp516,
Nrp2, Vegfb, Stard7, St8sia1, Irs1, Zfp385a, Cblb, Hdgfl2, Fbxo46, Lpin1, Traf3, Pnisr, Bahd1, Adamts6, Ccny, Rnf144a, Mras, 1700025G04Rik, Mier3, Zdhhc17, Hoxa10, Pitpnm2, Pxmp2, Hoxb3, Csf1,
Crispld1, Hunk, Ank3, Igsf10, Fn1, Ca7, Brd7, Ezh2, Slc6a17, Nfatc3, Nxf1, Slc35f4, Zcchc24, Pappa2, BC030336, Dnajb4, Hnrnpf, Insm2, Fam133b, Sval3, Septin8, Nr2f6, Gltp, Ccdc71, Tnfsf12,
Cecr2, Tapt1, Pnma8a, Pik3ca, Ube4a, Tardbp, Eid2, Scaper, Dpyd, Cds2, Adam11, Gsk3b, Bri3bp, Otx2, Cep135, Ss18l1, Gm5447, Dab2ip, Klhl4, Pcdh10, Braf, Stimate, Sdc2, Pak6, Nr2f2,
Onecut2, Krtap19-5, Bex1, Adamts10, Camk2a, Nfe2l2, Gria3, Paqr9, Pskh1, Camk2d, Samd10, Septin12, Usp24, Peak1, Rnf139, Prr16, Fyn, Six1, Hoxa5, Dlgap3, Ccdc92, Slc35f3, Ebf4, Nova1, Spry1,
Map2k7, Bmp2k, Ing5, 2410004B18Rik, Tada1, Tlk2, Afap1, Hip1, Srek1ip1, Bend3, Pdha1, Arl8b, Tmbim6, Ruvbl2, Mta3, Tnfrsf4, Srgap2, Zfhx3, Mycbp, Foxp2, Arrdc4, Zbtb34, Dyrk1a, Kitl, Vsir,
Flrt2, Sp1, Mcts1, Lats2, Ikzf5, Hlx, Rffl, Rpgrip1l, Tbkbp1, Eml1, Gnpnat1, Nrk, Smad9, Mfhas1, Sall4, Fxr2, Prkn, Ube2q1, Macf1, Cyth1, Socs6, Zfp827, Rsph3b, Epb41l1, E2f7,
Ccdc28b, Atp6v1a, Rfx3, Ywhab, Bmpr1a, Myot, Sipa1l3, Tmsb10, Tlnrd1, Bltp3a, Golm1, Galnt7, Phb1, Lifr, C77370, Rictor, Ca12, Sema3b, Usp45, Ttn, Gm10128, Rsph3a, Plekhh2, Arx, Ncald,
Tjp2, Sptbn1, Bbc3, Slc39a11, Med13, Rgl2, Arhgap12, Kcna1, Cacna2d3, Marcks, Slc22a23, Pde3a, Slc1a2, Zbtb18, Cd2ap, Sec24a, Ankrd40, Med14, Appl2, Sfswap, Stim2, Kif14, Add1, Neto1, St6galnac3,
Zfp36l2, Spata2, Pde1a, Hapln1, Ube2v1, Sgms1, Rmnd5a, Cadm1, Nxt2, Plekhh1, Grk5, Tppp, Psen1, Ankib1, Gnb2, B4galt3, Krt9, Gata3, Unc13c, Neurl4, Casc3, Adgrl2, Srm, Stag1, Cyp1b1,
Adam19, Btg1, Pard6b, Kcmf1, Uqcc1, Rpn1, Tril, Nap1l2, En2, Itga5, Suz12, Dtx4, Maneal, Gxylt1, Map3k14, Pde7b, Umod, Myt1, Nmb, Cdip1, Ypel2, Rpn2, Styk1, Ehd3, Gcc2,
Ret, Acvr1, Fbxl20, Otub1, Ldlr, Zfp704, Pigu, Patz1, Rassf5, Brsk2, Kif21a, Mbnl2, Sema7a, Pom121, Hycc1, Atp11c, Reln, Capza1, Mdga1, Vpreb3, Tspyl5, Smcr8, Ttc39b, Ptgdr, Arfgef1,
Med15, Ifng, Bmi1, Mknk2, Adgrg6, Ubr1, Klra5, Ccl4, Tmem25, Nfx1, Sowaha, Ehf, Bcl3, Snn, Tsc1, Nol4, Slc6a6, Creb1, Kdm3a, Dcc, Rc3h1, Pappa, Arhgap1, Zfp597, Cd28,
Calm3, Rhot1, Fbxo33, Slc38a4, Nup153, Appbp2, Cipc, Nfkbid, Rps6kb1, Tsc22d2, Hic1, Polr2h, Cdh5, Prr14l, Lrrc55, Hmgb3, Fndc3a, Mccc2, Gata2, Pknox2, Clpp, Ppp3r1, Chd6, Zbtb10, Gabrb3,
Litaf, Rai14, Rybp, Rara, Cdyl, Eeig1, Erlec1, Mapk10, Bcorl1, Fam120b, AU019823, Acp7, Pla2g6, Ccdc50, Ctdsp2, Pax3, Med13l, Marchf6, Nedd4, Snx18, Mapk8ip3, Myo9a, Gspt1, Spty2d1, Clcn3,
Prcp, Gm5458, Stmn2, Gosr2, Lats1, Erg28, Ercc6l, Cpd, Ckap4, Csrp2, Fpgs, Nipal4, Dnajc27, Lonrf1, Mal2, Kmt5b, Arhgap21, Pm20d1, Mbtd1, Cd40lg, Dnajc13, Nsg1, Npas3, 1600012H06Rik, Papola,
Nrbf2, Golt1b, Dym, Leo1, Dcp2, Ss18l2, Ngfr, Rps6ka4, Spag9, Elavl2, Mtch1, Hapstr1, Eif2s2, Gna12, Asph, Fbrsl1, Cables2, Limk1, Ccm2, Dcx, Crebrf, Zfp143, Med23, Rlim, Itsn1,
Abca1, Tceanc2, Rbbp6, Golga1, Arid4a, Gabra6, Mrps12, Kmt2a, Aldh4a1, Ppme1, Aqp11, Msi2, Ptprj, Kpnb1, Vegfc, Nf1, Ptgs1, Reps2, Ccnk, Bex3, Alg9, Srsf11, Cracdl, Mapk14, Sh2d3c,
Ugcg, Epc1, Mier2, Rassf3, Zeb2, Zfp36l1, Pdia5, Frmd6, Ank1, Ccn4, BC017647, Rbm5, Nsd1, Sh3rf1, Nrip1, Wnt3a, Olfm3, Mapkapk3, Rcan2, Srl, Glipr2, 4930555G01Rik, Itsn2, Cdc14b, Cdc42,
Rwdd2a, Fam76b, Nek6, Ikzf2, Col27a1, Man2a1, Adcy6, Ppfia2, Tmem248, Med8, Sik1, Snx12, Runx1t1, Wnk1, Hyou1, Plagl2, Shc4, Aff4, Siglec1, Itpkc, Efnb3, Plppr1, Epha4, Tmub1, Atg2a,
Med12l, Fbxo34, Ctc1, Marchf5, Uimc1, Pdgfra, Ank2, Abhd17c, Phlpp2, Tgfbr1, Trim66, Usp9x, Cdc25b, Acta2, Mepce, Frs3, Gatad2a, Mad2l2, Kcnk2, Atrx, Ube2n, Sv2a, Chrm1, Adamtsl1, Dnajc5b,
Dipk1a, Igfn1, Dnase2b, Abl2, Rab11fip1, Tmem91, Tbp, Nhsl2, Rapgef2, Prkd1, Tcim, Tnrc6b, Plpp3, Hsd3b4, Wbp1l, Skor1, Cbfb, Srgap3, Szrd1, Tspan8, Hoxd4, Pank1, Mob1b, Cpeb3, Wdtc1,
Mnt, Fgf12, Snx2, Prrg3, Skap2, Neto2, Sptssb, Kpna6, Arpp19, BC057022, Xirp2, Rab29, Atp6v1g2, Bcor, Kin, Mmp13, Atxn10, Rreb1, Scamp3, Tnrc18, Pax9, Rbm12b2, Tab3, Foxp4, Kbtbd8,
Pou2f3, Nsd3, Rgr, Dlg1, Efna4, Abhd17b, Slitrk1, Josd1, Map2k4, Rngtt, Dtna, Usp49, Clstn2, Adcy3, Hycc2, Msl1, Eepd1, B3gnt7, Mdfi, Slco5a1, Gpam, Fut9, Txlng, Slc27a4, Rbbp5,
Mms22l, Ankrd17, Arf6, Tmem121b, Rap2b, Ttc39a, Tmtc2, Srrm2, Ppm1e, Tmem59, Cald1, Ppif, Igf1, Arih1, Nrl, Naa50, Psma1, Bltp1, Trappc8, Sema4f, A930004D18Rik, Fosb, Mtss2, Cdk18, Rnf38,
Rnf207, Elfn2, Chka, Fgd6, Pakap, Map3k12, Hbegf, C330024D21Rik, Dvl2, Brsk1, Cd163, Zhx1, Hdac5, Mospd3, Pcnx1, Als2cl, Aig1, Cnga2, Zbtb8b, Tnik, Crtam, Hivep2, Edrf1, Ech1, Serinc3,
Clcn1, Senp1, Zzz3, Iglon5, Xkrx, Selenon, Tank, Nfia, Cds1, Ikzf3, Nrxn3, Khsrp, Slc6a1, Rgs1, Egfr, Tbpl1, Kpna3, Nav2, Arl4c, Npc2, Ptx3, Bdp1, Prkcd, Sncaip, Foxo1,
Ammecr1l, Kras, Ctcf, Spry2, Srek1, Rps6ka5, Rab14, Ppig, Vav3, Bdnf, Kif21b, Zfhx4, Atp2b1, Trim71, Plppr5, Poglut1, Slc35f1, Kctd4, Serp1, H3f3b, Tbx5, Pde8b, Ube2f, AI593442, 2010003K11Rik,
Peli2, Ngp, Mmp16, Irf4, Epb41, Zfp329, Prr3, Vcf1, Ypel3, Rgs8, Daam1, Acot11, Klhl31, Msh2, E2f6, Aggf1, BC049762, Stx1a, Rxra, Asic1, Ebf3, Ppm1k, Stk39, Hoxc6, Cabp1,
Ndufa2, Gmps, Slc25a14, Mmd, Fbxw7, Fam193b, Nln, Ro60, Cyrib, Zmat3, Mef2c, Epn1, Tspyl2, Ikzf1, Marchf3, Larp4, Nap1l5, Gab1, Prb1b, Eya4, Adap2, Usp42, Tmem9b, Cacna1a, Scai,
Syde1, Nabp1, Arid1b, Depdc1b, Zswim3, Satb2, Colgalt2, Rasal1, Glra2, Ccnc, Diras1, Lpar6, Nrxn1, Dot1l, Tent4a, Wipf2, Tmed5, Apaf1, Notch2, Ripor2, Pparg, Ankrd6, Pgm2, Nsd2, Cfap58,
Insr, Vapb, Pde10a, Ncoa7, Cdc123, Odc1, Phgdh, Ntrk2, St8sia4, Bag2, Myl12b, Isl1, Lzts3, Pds5b, Efna2, Smarca1, Iqcb1, Fzd7, Trim23, Hrk, Sema6a, Xpo1, Pdhx, Sos1, Lypd3,
Ptpn9, Fam184a, Mapt, Met, Ddah1, Arrdc2, Grm5, Sp6, Dynll2, Apc, Stk32a, Pnkd, Fbh1, Gse1, Lhfp, Tle1, Camta1, Fgf1, Fbxl18, Enpep, Rbfox1, Ncam1, Fam98a, Cblif, Tex21,
Fam78a, Tbr1, Camk1d, Fgf14, Sema4c, Unkl, Stx16, Ube2w, Lin7a, Tmcc1, Hsd3b5, Klra6, Rap1b, Meis2, Rap2c, Cdh11, Slc7a11, Nrep, Plk2, Gfpt2, Sgpp1, Syt1, Resf1, Tmcc3, Tgoln2,
Il6, Cmss1, Zmym3, Zfp800, Rnd3, Adck1, Sema6d, Orc5, Crem, Adora2b, Lbh, Gria4, Klra9, Edar, Fubp1, Nptx2, Neurod6, Ino80d, Hoxb8, Ell2, Ints13, Cdk5r1, Lpl, Slc25a25, Slc25a44,
Fryl, Neo1, Cdk8, Seh1l, Tbc1d4, Btg2, Strbp, Ca10, Nr5a2, Zfp608, Smr2, Reps1, Slc10a7, Oaf, Cnr1, Pdpk1, Ptchd1, Chst1, Ppp1cc, Ednra, Ephb2, Sh3bgrl2, Prdm16, Tanc2, Ak4,
Ece2, Zfp36, Usp46, Washc4, Phf13, Ndst4, 1700008O03Rik, Ak2, E4f1, Plcl2, Dkk2, Nrarp, Dcbld1, Mdn1, Npepps, Pdxk, Dcun1d4, Acvr2a, Thrb, Gemin6, C87414, Dut, Nfib, 9830107B12Rik, Rc3h2,
Stk38, Zfp148, Abhd18, Eri3, Stox2, Abcb9, Csnk1g1, Susd6, Csnk2b, Eya1, Zswim6, Prx, Gns, Zc3h12d, Npr1, Shisa6, Retreg3, Tead1, Dcaf12, Matn3, Srrd, Tfam, Trim44, Smoc2, Nfkbib,
Dffa, Adam22, Anks1, Slc39a13, Mbd2, Usf3, Bnip3l, Eif5, Rprm, Runx1, Nppa, Dll4, Amotl2, Actl6b, Fbxl14, Mfsd2a, Dpy19l3, Cnot1, Slc5a3, Nap1l3, Jmjd1c, Nlk, Nr6a1, Nr1d2, Kat2b,
Atg5, Lrba, Ncoa5, Ntn1, Naa15, Chd1l, Acvr1c, Rgs6, Hdgfl3, Zfand3, Prrc2b, Zhx3, Ubr5, Zfp462, Pde3b, Arhgef6, Snap25, Epb41l4a, Gatc, Gtf2i, Csdc2, Vwc2l

Regulator: mmu-miR-27a-3p
